Organism: Homo sapiens
Source: Enrichr library Rummagene signatures
Set type: gene sets mined from supplementary tables of open-access papers
Resource: https://rummagene.com/

Labelled down (390):
RNF8, KNL1, HMGB1, SALL2, STT3A, UROS, CERS6, TFAM, BDH2, CHST14, ESRP2, CCNF, STIL, HLTF, PRORP, TNFRSF10B, NDE1, TM6SF1, PRELID2, RANBP9, IGFLR1, CCT7, CHD1L, MRPL19, OPN3,
JADE1, TALDO1, VMA22, MINDY3, HIPK2, NRGN, MCRIP2, TRIM32, FOXK2, NAPG, SCAMP1, ORC1, ARHGAP19, FARP1, EOLA2, GTF2IRD2, ALKBH3, INPPL1, UGT2B11, VMA12, PPP1R13B, TOR1A, MRGBP, IGFBP5, HMGN1,
DCP1A, SPDEF, HNRNPA1L2, TNFRSF10D, CCND1, SPTLC1, UGT2B28, IKBKE, BLVRA, FBXL6, HNRNPA1, STAU2, ITPA, PSIP1, PSEN2, PCGF5, MTDH, SLC24A3, NLE1, CDC42EP2, RHOH, UGT2B10, MLLT6, ZBED3, IMPDH1,
BOD1, H3C15, SRRD, ATP2C2, LGALSL, CTDSP2, ZWINT, CXCR4, DTX3, SPECC1, SORD, TMEM109, H3C13, EXOSC3, XYLT2, CLPP, RPL7L1, FAM13B, NTAQ1, SOAT1, ZHX2, SRCAP, PLAC1, PACSIN1, CORO2A,
DLX4, RNF114, ATAD2, UGT2B7, RBM41, SEPHS1, FUCA2, HDGFL3, SUPT20H, ALDH6A1, MPDU1, CTNNAL1, TUBA1C, PREX1, HDGF, AFF1, GPD2, CTDSP1, CHML, KIF14, CACNA1D, SNX21, ST6GALNAC2, EFHD1, ASH2L,
ERCC6L, KAZALD1, BLOC1S6, DNAJA4, EOLA1, NUCKS1, VMA21, RNPS1, DEK, ITGB1BP1, MCM6, RFT1, CCDC117, LRRC45, SEC13, FOXP1, E2F3, HMGB3, ZNF428, PIK3CB, CMBL, KDELR2, ZNRF1, TCEA2, TUBB,
SUB1, UGT2B15, TNFRSF10A, CHPT1, SNX24, NUP58, PEF1, CHEK1, ROBO3, FKBP5, SLX1B, SEPTIN7, HBS1L, ZDHHC17, GTF2IRD2B, NCAPH2, ARHGEF16, PPIL4, MAP3K6, TNFRSF10C, GNAS, SMIM14, SSH1, H2AZ2, CDC26,
GTF2I, THOC6, SAP30, CCDC28B, HYAL2, TRAIP, TPRN, NOL9, MAPKAPK2, CBX3, DSTYK, RCN2, GINS1, DUSP16, SSNA1, APH1B, ABI2, CPT1A, OBSCN, NEK2, RALGDS, TRAF5, TCOF1, PEX19, OLA1,
ANG, MYL6B, ESD, PRR7, DCUN1D5, CHMP7, MAGED2, DENND5A, MRPL30, SCD, KBTBD2, DNAJC9, MACC1, GNPTAB, CHRAC1, DRG2, DENND4B, MMAB, LARP1B, CTDNEP1, EMC6, PREB, BEX3, WIZ, ERLIN1,
MAPK1, LOXL1, CYSTM1, BLOC1S5, GATD3, GNB1, ISOC1, CREB3, RRP1B, NDUFC1, ODF2, GPX8, SNU13, STK38, TTC3, MACIR, WDFY2, TCEAL1, ABCG1, BCL9, LIG1, TSPAN13, HOOK3, BPTF, CEP41,
PFDN5, FBXO45, FANCD2, COLGALT1, LDLRAD4, NUF2, ACTB, NMB, EIF1AD, PPP4R3A, THUMPD1, CCNA2, GNB1L, SEPTIN11, TERT, HSD17B12, RAD17, EBP, NAXE, TIMM29, UGT2B4, ECI2, PLEKHG3, SLC25A17, CD302,
ZWILCH, TCF3, RAPH1, EPHB4, TYMS, TMEM237, CASP6, PLEKHH3, CDC6, DMAP1, MSH6, GTPBP3, F12, CDC45, LRFN4, NAT10, NT5C3B, MLX, SURF4, GRB10, AREL1, ABHD10, TACC3, BAZ1B, CEP68,
H1-10, REPS1, TLNRD1, TRIB3, UGT2B17, UBE2Z, ASPSCR1, MYL3, KYAT3, ZNF639, PI4KB, PPP2R5E, MRPL18, TRIM14, MRPL41, H3C14, RTF1, TMEM106C, AMD1, FBL, ACOT7, SMUG1, ELK1, LMCD1, ZBTB8A,
ANKRD39, RBMX2, FOXM1, ERG28, XBP1, CCDC134, NAB2, NUDT16L1, MTMR1, CDT1, SUV39H2, POLB, UBE2S, CEP55, BOD1L2, PAPOLA, ATP8B2, NEDD1, TGIF2, MEX3A, ASAP2, CENPH, RAD23A, ZFHX3, NOP56,
RPP25L, FAM131A, PROCR, COL24A1, GALNT10, SYNJ2, SGSH, MTMR2, NMU, POLA2, SOCS3, IGHMBP2, AGO1, RAB35, RPS2, TNRC6C, ANXA6, NRAS, MPI, ZBTB4, HNRNPA1L3, PLEKHS1, SLX1A, TSEN15, AGO2,
PLCG1, PIMREG, GOLT1A, CREBBP, DRC4, AP1M1, NCS1, ATP5MK, RTKN2, EBF4, GPR160, NSFL1C, TK1, CDC20, MAX

Gene list: PMC3371315-NIHMS350140-supplement-12.xls-MCF7-T47D-SK-453 Down Common xl-Supplementary Table 5 Luminal Signature Genes Decreased In All Four Cell Lines MCF7 T47D MB-453 SKBR3 With Knockdown Of FOXA1
Study: PMC3371315
